Phenotype: abnormal sclerotome
Species: Xenopus laevis
Database: Xenbase phenotype annotations
Description: Abnormality of sclerotome.
Identifier: XPO:0100058
Synonyms: abnormality of sclerotome

Genes whose perturbation gives this phenotype (2):
- cdc42ep3.L (CDC42 effector protein 3 L homeolog): morpholino injection PMID:31133876
- cdc42ep3.S (CDC42 effector protein 3 S homeolog): morpholino injection PMID:31133876
